GO term: S-adenosylmethionine catabolic process
Species: Mus musculus
Database: Gene Ontology annotations
Description: The chemical reactions and pathways resulting in the breakdown of S-adenosylmethionine, S-(5'-adenosyl)-L-methionine, an important intermediate in one-carbon metabolism.
Identifier: GO:0050843
Synonyms: S-adenosyl methionine catabolic process; S-adenosyl methionine catabolism; S-adenosylmethionine breakdown; S-adenosylmethionine catabolism; S-adenosylmethionine degradation; SAM catabolic process
Parent terms: is a sulfur compound catabolic process; is a S-adenosylmethionine metabolic process
Aspect: biological process
Evidence codes: ISO sequence orthology

Genes annotated directly (3):
- Gnmt (glycine N-methyltransferase): involved in, ISO
- Pcmt1 (protein-L-isoaspartate (D-aspartate) O-methyltransferase 1): involved in, ISO
- Gamt (guanidinoacetate methyltransferase): involved in, ISO
